Organism: Candidozyma auris
Source: Gene Ontology annotations
Aspect: biological process
Evidence codes: IEA electronic annotation

Genes annotated directly: acts upstream of or within, IEA (10):
B9J08_000355, B9J08_000741, B9J08_001105, B9J08_001501, B9J08_003535, B9J08_003740, B9J08_004307, B9J08_004596, B9J08_005411, RAD51

Further genes annotated to more specific terms (2):
- B9J08_000907
- B9J08_003938

GO term: double-strand break repair via homologous recombination
The error-free repair of a double-strand break in DNA in which the broken DNA molecule is repaired using homologous sequences. A strand in the broken DNA searches for a homologous region in an intact chromosome to serve as the template for DNA synthesis. The restoration of two intact DNA molecules results in the exchange, reciprocal or nonreciprocal, of genetic material between the intact DNA molecule and the broken DNA molecule.
Identifier: GO:0000724
Synonyms: HDR; homologous recombinational repair; homology-directed repair; HRR; Rad51-dependent recombinational repair; Rhp51-dependent recombinational repair
Parent terms: is a recombinational repair; is a double-strand break repair
Child terms with annotated genes: double-strand break repair via synthesis-dependent strand annealing (3)
